# NA, Spinal cord

Organism: Homo sapiens
Source: singleCellBase
Tissue: Spinal cord

Markers, PMID 32380268 (10):
GALC ISL1 ISL2 MNX1 NEUROG2 OLIG2 PDGFRA S100B SOX9 VACTH

Papers: Characterization of Human iPSC-derived Spinal Motor Neurons by Single-cell RNA Sequencing
